HAND2 (heart and neural crest derivatives expressed 2)
Homo sapiens, ChEA3 tissue library, breast

Content: genes co-expressed with the factor in samples of this tissue

Co-expressed genes (299):
RP11-735A19.2, OR2D2, SSU72L6, KCNJ18, DLG4, CTD-2533K21.3, OR3A1, OR4C2P, RNF157, BHLHE22, RCVRN, SOX30, MIPEPP2, IGLV8OR8-1, NRXN1, MTCO2P6, GGT7, KLF7, SLCO3A1, MT1JP, OR8T1P, OR2AM1P, OR9M1P, RP11-40H19.1, RP11-611O2.2,
USF2, OR2M7, CAMKV, OR13C7, OR7E148P, OR52N4, OR2AT2P, OR5D3, RP11-548K12.12, OR10AB1P, MTND6P1, AC008173.1, PIGPP2, RP11-703P11.1, OR4S2, OR4C50P, PRSS58, RPS15AP7, OR7G15P, CIMIP7, RP1-127L4.10, RP11-468N14.6, GAPDHP34, RP11-30P21.2, OR10J1,
RP11-147B8.1, RP11-432M8.1, RPA2P2, RBM17P3, OR52H2P, CFAP65, AMELY, UBQLN3, RP11-308N19.5, AC006026.9, ATG3P1, FDPSP6, MIX23P2, C11orf42, OR2S2, HK2P1, SIGLEC7, GPR6, TPM3P3, OR4D2, RP11-235D19.4, RP11-125H8.1, CCDC70, OR7G3, TSKS,
HSPD1P14, RPS23P1, OR1L6, DNAJC19P9, CTD-2620I22.2, C16orf90, RTL1, FSHB, RP11-632K21.3, LHX5, RP11-558F24.2, PTTG2, OR11H4, ABHD17AP4, RP11-548K12.13, OR4D1, BMS1P21, DUSP26, OR52Z1, RP11-494M8.1, SYT2, OR2T34, PITPNM2, OR10J8P, AP004289.2,
COX6CP2, OR10J3, CNGA2, OR1J1, KCNG2, RBM22P12, OR2F1, OR7C2, CACYBPP1, RP11-747I9.1, BTF3P11, KCTD8, RP1-142F18.2, DUX4L4, OR4D7P, RP11-384B12.2, OR7A3P, RP11-265B8.5, FAM27E3, TTC9B, MRPS11P1, HPSE2, ENO4, TAAR8, CCDC60,
NAB2, SLC10A4, RP11-560I19.2, RP11-6L6.2, SST, RP11-456N14.6, SIGLEC17P, AC108938.5, C22orf31, GPR45, GJA8, NYAP1, RP11-368M16.10, FOXB2, CYP26A1, CTD-2054N24.1, EEF1A1P32, CTD-2613O8.1, KDM4E, VEZF1P1, CTD-2290P7.1, NAP1L5, MT1M, TRPM3, IFITM5,
ARMH4, HROB, CACNA1I, NPM1P10, FAM186B, CTNND2, ADRA1A, SLC16A6P1, SALL4P1, RP11-178D12.2, KLF7P1, RPL7P34, RP11-452K12.6, CTD-2270N23.1, HMX3, RXFP3, NDUFS8, SCN7A, ZNF736P9Y, RP11-358N4.3, ASIC5, AP1B1P1, AC115115.4, RABEPKP1, GTF3AP1,
BRD7P2, C1QL4, RPSAP44, HNRNPCP3, RP11-306K13.1, PGAM1P5, FRZB, LSM7, NDFIP1P1, SPRR2B, EEF1A1P33, SERTM1, PGAM2, ACOD1, R3HDM2P2, OR52U1P, OR52K3P, VSX2, CH507-210P18.3, MAP2K4P1, NPM1P17, RP11-69L16.5, KCNQ4, AC092573.2, OR10J2P,
RP11-173G21.1, NTRK3, CCL15, GRIN2A, SIRPAP1, FEV, TGFB1, ARMC12, FAM13C, PHF2, RP11-21I4.2, FAM180A, TRAV13-2, HNRNPCP7, OR51D1, RP11-249L12.1, SAP18P2, SPATC1, PRKACG, PAPPA2, TBX5, RP11-341A11.3, CRYBA1, TM6SF2, OR52E8,
KLHL10, OR8C1P, MTCO1P31, OR2AT1P, RHOH, MTCO1P6, RP11-973N13.2, ULBP3, SPRR2F, KCNMB2, AAAS, FEZF1, CTC-441N14.4, OR2T6, IGHV1OR15-9, MAN1C1, RP3-348I23.3, RHOJ, RP4-576H24.4, PPP1R2B, PABPC1L2A, OR52E5, PAX7, OR11H7, AC012497.2,
ZDHHC14, RP11-241F15.5, KDM3A, AKAP3, KLHL3, TCP11X3P, AC005559.3, RP11-497J7.1, GRIK4, PDE11A, LRFN1, CA15P2, STMN2, UNC5CL, NTNG2, DNTT, EEF1A1P42, CHTF8P1, RP13-130D24.1, OR1E3, GRIN2D, PM20D1, RPL7AP6, TMEM196, CTD-3162L10.5,
RP11-134E15.2, ABCF2P1, KLF16, ISL2, OR2T3, DNAI1, GRIP2, ACVRL1, ZSWIM9, ADGRB3, TOPAZ1, TULP1, OR52K2, TRIM73, CFL1P4, TARDBPP2, GALNT8, DMRTC1, TGFBR3, RPE65, EEF1A1P27, RP11-66N5.2, FMO6P, MYLKP1
